GO term: core-binding factor complex
Species: Drosophila melanogaster
Database: Gene Ontology annotations
Description: A heterodimeric transcription factor complex that contains an alpha subunit (Runx1, Runx2 or Runx3 in human) that binds DNA and a non-DNA-binding beta subunit (CBFbeta), and binds to a consensus sequence 5'-YGYGGTY-3' found in several enhancers and promoters; the beta subunit enhances the DNA binding of the alpha subunit.
Identifier: GO:0016513
Synonyms: CBF complex
Parent terms: is a RNA polymerase II transcription regulator complex
Aspect: cellular component
Evidence codes: IBA biological aspect of ancestor

Genes annotated directly (2):
- Bro (Brother): part of, IBA
- Bgb (Big brother): part of, IBA
